Organism: Homo sapiens
Source: Harmonizome dataset WikiPathways Pathways 2024
Set type: pathway
Association: protein-pathway associations from curated pathways
Measurement: association by literature curation

Genes (27):
MAML1, JAG2, DLK2, NOTCH3, MAML2, DLL4, CHUK, JAG1, CNTN6, DNER, NOTCH2, DLK1, PSEN2, NOTCH4, DLL3, LEF1, DLL1, NOTCH1, ADAM10, RRAS, RBPJ, PSEN1, MFAP2, HEY1, MFAP1,
HES1, MAML3

Gene set: Canonical and non canonical Notch signaling
Link: https://www.wikipathways.org/pathways/WP3845.html
